GOBP_REGULATION_OF_CYTOPLASMIC_TRANSLATIONAL_INITIATION
Homo sapiens, MSigDB 2026.2.Hs, GO biological process

regulation of cytoplasmic translational initiation

Exact source: GO:1904688

Members (13):
- SH3BGRL (SH3 domain binding glutamate rich protein like)
- EPRS1 (glutamyl-prolyl-tRNA synthetase 1)
- NCK1 (NCK adaptor protein 1)
- SYNCRIP (synaptotagmin binding cytoplasmic RNA interacting protein)
- PKP1 (plakophilin 1)
- MTOR (mechanistic target of rapamycin kinase)
- AKT2 (AKT serine/threonine kinase 2)
- METTL3 (methyltransferase 3, N6-adenosine-methyltransferase complex catalytic subunit)
- YTHDF2 (YTH N6-methyladenosine RNA binding protein F2)
- GAPDH (glyceraldehyde-3-phosphate dehydrogenase)
- HHEX (hematopoietically expressed homeobox)
- IMPACT (impact RWD domain protein)
- RPL13A (ribosomal protein L13a)
